microRNA set: CAGCACC
Species: Arabidopsis thaliana
Database: miEAA, miRBase Seed family mature

microRNAs (2):
ath-miR172b-5p ath-miR172e-5p
